BIOCARTA_RACCYCD_PATHWAY
Mus musculus, MSigDB 2026.2.Mm, BioCarta pathways

Influence of Ras and Rho proteins on G1 to S Transition. The cell cycle transition from G1 to S phase is a key regulatory point in the cell cycle. This transition is regulated by the checkpoint kinase cdk2 that activates the G1 to S transition when it is associated with cyclin E. Cdk2/Cyclin E causes the G1 to S transition through phosphorylation of the tumor suppressor Rb, releasing the transcription factor E2F-1. Other pathways acting through Rac, Ras and Rho also regulate the G1 to S transition. Ras regulates cyclin D1 expression to affect the G1 to S transition. Transforming forms of Ras or Raf induce cyclin D1 expression and cause early entry into S phase. Signaling from Ras to Raf to MEK to ERKs induces Cyclin D1 expression, allowing Cyclin D1 to complex with Cdk4 and Cdk6 and phosphorylate Rb. Rac-1 and PAK appear to induce Cyclin D1 expression and induce the G1 to S transition primarily through activation of NF-kB to activate the Cyclin D1 promoter. Rho activates cdk2 and also inhibits p21 and p27 to induce cyclin D1 and stimulate the G1 to S transition. Rho represses p21 expression to block p21 induction by Ras and to allow Ras induced progression from G1 to S. Cells that lack p21 do not require Rho for Ras to induce cell cycle progression from G1 to S phase. The cooperative action of Ras, Rac and Rho to induce Cyclin D1 expression is a key component of oncogenic transformation.

Members (25):
- E2f1 (E2F transcription factor 1)
- Rela (Rela proto-oncogene, NFKB subunit)
- Raf1 (Raf1 proto-oncogene, serine/threonine kinase)
- Cdkn1a (cyclin dependent kinase inhibitor 1A)
- Rb1 (RB transcriptional corepressor 1)
- Cdk4 (cyclin dependent kinase 4)
- Hras (Hras proto-oncogene, GTPase)
- Ccnd1 (cyclin D1)
- Pik3r1 (phosphoinositide-3-kinase regulatory subunit 1)
- Nfkb1 (nuclear factor of kappa light polypeptide gene enhancer in B cells 1, p105)
- Rhoa (ras homolog family member A)
- Pik3ca (phosphatidylinositol-4,5-bisphosphate 3-kinase catalytic subunit alpha)
- Nfkbia (nuclear factor of kappa light polypeptide gene enhancer in B cells inhibitor, alpha)
- Cdkn1b (cyclin dependent kinase inhibitor 1B)
- Mapk1 (mitogen-activated protein kinase 1)
- Cdk2 (cyclin dependent kinase 2)
- Akt1 (Akt serine/threonine kinase 1)
- Mapk3 (mitogen-activated protein kinase 3)
- Pak1 (p21 (RAC1) activated kinase 1)
- Chuk (conserved helix-loop-helix ubiquitous kinase)
- Ikbkg (inhibitor of kappaB kinase gamma)
- Cdk6 (cyclin dependent kinase 6)
- Tfdp1 (transcription factor Dp 1)
- Ikbkb (inhibitor of kappaB kinase beta)
- Ccne1 (cyclin E1)
